Transcription factor: RXRB (retinoid X receptor beta)
Species: Homo sapiens
Database: ChEA3 tissue library, lymphatic
Content: genes co-expressed with the factor in samples of this tissue

Co-expressed genes (300):
CHKB, FAM193B, TMEM259, PHF1, PRR14, AKAP17A, GDPD3, CDK5RAP3, TMEM86B, CCNL2, SNRNP70, TNFRSF14, GTPBP6, TAFAZZIN, CSNK1G2, RSAD1, BTBD2, DCAF15, PCED1A, MINK1, HEXD, SLC25A28, TRAPPC14, TUBGCP6, GIGYF1,
FHIP2B, R3HDM4, EIF2B5, ABHD17A, SH2B1, DPP7, NISCH, ARFGAP1, ATP13A1, MARCHF9, ACTR1B, TNK1, HDAC10, SAP25, WDR59, ANAPC2, POFUT2, RGL2, CCDC88B, TAF1C, DDX51, KLHL17, SIN3B, AGER, CAPS,
WASH7P, ENGASE, MAN2C1, AHSA2P, FO538757.1, CRTC2, FCHSD1, WASHC1, ASXL1, ENTR1, FRS3, CTBP1, KAT2A, CSNK1D, CIRBP, LRCH4, SYNGAP1, ARHGEF1, ATAD3B, ANKRD13D, RBM6, SETD1A, SLC12A9, RFNG, REXO1,
BRD9, BAG6, SIRT7, CARS2, AC004985.12, MIGA2, NPEPL1, CDK11B, MT-CO1, LUC7L, ANKK1, DCAF8, ULK3, PPP1R12C, RHOT2, CARMIL2, MT-CO3, RING1, INO80E, TSC22D4, CPSF7, FBXO44, RP11-397E7.4, INTS11, FBXW4,
PHF10, USF1, STK11, MAPK8IP3, NFKB2, PARP10, INTS15, ZGLP1, AKAP8L, CAPN10, TMEM203, FBRSL1, UPK3BL1, FLYWCH1, MTCH1, VPS39, USF2, SGSM2, VARS2, ZNF266, CPT1B, MLLT6, HSF1, NADSYN1, ZNF513,
ZNF276, DNAJB2, ZDHHC8, MAP2K2, NLRP1, RNF44, SYMPK, STX16, IRF3, PPP6R2, RPL19, CDK9, AMY2B, POLRMT, NPIPA1, CENPT, FHIP1B, APBB3, YJU2B, CHKB-CPT1B, FASTK, ERCC5, MED15, CBX7, RNF220,
MAF1, ZBTB22, TNK2, KIFC2, SRRT, MEN1, OGFR, ARHGAP4, MYPOP, PILRB, RPS6KA4, RPS17, ZNF783, MRPS25, FAM229A, ZSCAN18, SH3GLB2, CPSF4, KMT2B, CH507-9B2.9, SF1, FAAP100, FBXL6, IKBKB, RPL29,
ARRDC2, WASH3P, RASAL3, FBRS, AKT2, GABBR1, TYSND1, ZMIZ2, RPS7, MIB2, MAP3K10, NSMF, SSBP4, POU6F1, DPEP2, ABHD16B, WASH2P, EML3, POU5F1P3, ARRDC1, ABTB1, ZBTB48, ZNF865, ANO9, RASA4CP,
CSNK1E, UBQLNL, NFATC2IP, EXOC3, HLA-F, LMF2, LMBR1L, DUS1L, SPSB3, GTPBP2, PCP2, TRIR, TP53I13, RP11-274B21.4, PELP1, SIRT3, UNK, ZFTRAF1, CLK2, RELL2, CCDC116, ATXN7L3, GDI1, MARK3, EEIG1,
BAX, PRR22, PNMA3, EGLN2, DENND1C, ZBTB40, NSUN5P1, CACTIN, IL11RA, TNPO2, SELENOO, TSPYL2, SIRAL2, MT-CYB, TBKBP1, TELO2, BICRA, RPL36A, WDR6, TMEM175, SMARCD2, DLST, SUGP2, GGT7, HCG4,
PARP12, DEF6, TMC8, ADGRB1, GSDMD, NTN5, WDR91, FNBP4, MOB2, PIP4P1, TBC1D3L, LZTR1, INPPL1, FIZ1, UBP1, RPL14, RP4-669L17.8, GDPD5, TRMT1, PPP2R3B, ZFYVE19, GMEB2, D2HGDH, SAFB2, SNAPC4,
DPH7, RP11-274B21.3, DENND4B, KLHDC4, ZRSR2, RPL8, AP5Z1, UBE2G2, PJVK, RUSF1, ADCK5, SF3A2, PAN2, GSDMB, KCTD2, RPL24, PYGO2, RPS9, TARBP1, HNRNPL, RELB, PBXIP1, CDK10, ARHGAP45, ACIN1
